# hereditary spastic paraplegia 44

Organism: Xenopus tropicalis
Source: Alliance of Genome Resources disease annotations
Evidence codes: IEA electronic annotation

A hereditary spastic paraplegia that has material basis in mutation in the GJC2 gene on chromosome 1q42.

Associated genes (1):
- gjc2 (gap junction protein gamma 2): implicated via orthology, IEA based on GJC2 (Hsa)

Identifier: DOID:0110796
Synonyms: autosomal recessive spastic paraplegia 44; spastic paraplegia 44; SPG44
Parent terms: is a autosomal recessive disease; is a hereditary spastic paraplegia
